WDR26
Homo sapiens, miEAA, NPInter mature

microRNAs (133):
- hsa-miR-374c-5p
- hsa-miR-3145-3p
- hsa-miR-5590-3p
- hsa-miR-4282
- hsa-miR-520e-3p
- hsa-miR-186-3p
- hsa-miR-374b-3p
- hsa-miR-654-3p
- hsa-miR-20a-3p
- hsa-miR-507
- hsa-miR-486-3p
- hsa-miR-548h-5p
- hsa-miR-548g-3p
- hsa-miR-4287
- hsa-miR-3122
- hsa-miR-1179
- hsa-miR-491-3p
- hsa-miR-1197
- hsa-miR-1302
- hsa-miR-363-3p
- hsa-miR-4275
- hsa-miR-548j-5p
- hsa-miR-603
- hsa-miR-493-3p
- hsa-miR-541-3p
- hsa-miR-4644
- hsa-miR-10a-3p
- hsa-miR-25-3p
- hsa-miR-211-5p
- hsa-miR-548i
- hsa-miR-369-3p
- hsa-miR-30e-3p
- hsa-miR-138-2-3p
- hsa-miR-302e
- hsa-miR-655-3p
- hsa-miR-212-3p
- hsa-miR-4274
- hsa-miR-106a-3p
- hsa-miR-96-3p
- hsa-miR-302c-3p
- hsa-miR-557
- hsa-miR-548t-5p
- hsa-miR-625-3p
- hsa-miR-32-3p
- hsa-miR-302b-3p
- hsa-miR-4782-5p
- hsa-miR-181a-2-3p
- hsa-miR-758-3p
- hsa-miR-142-3p
- hsa-miR-590-3p
- hsa-miR-488-3p
- hsa-miR-1252-5p
- hsa-miR-132-3p
- hsa-miR-92b-3p
- hsa-miR-92a-1-5p
- hsa-miR-1301-3p
- hsa-miR-888-3p
- hsa-miR-302a-3p
- hsa-miR-518f-3p
- hsa-miR-367-3p
- hsa-miR-520c-3p
- hsa-miR-513a-3p
- hsa-miR-548c-3p
- hsa-miR-623
- hsa-miR-1303
- hsa-miR-548n
- hsa-miR-624-3p
- hsa-miR-561-3p
- hsa-miR-490-3p
- hsa-miR-526b-3p
- hsa-miR-29b-2-5p
- hsa-miR-205-5p
- hsa-miR-520d-3p
- hsa-miR-17-3p
- hsa-miR-106b-3p
- hsa-miR-3120-3p
- hsa-miR-877-3p
- hsa-miR-143-3p
- hsa-miR-498-5p
- hsa-miR-10b-3p
- hsa-miR-29c-3p
- hsa-miR-379-3p
- hsa-miR-548w
- hsa-miR-411-3p
- hsa-miR-582-3p
- hsa-miR-520f-3p
- hsa-miR-520b-3p
- hsa-miR-135a-3p
- hsa-miR-605-5p
- hsa-miR-188-3p
- hsa-miR-548p
- hsa-miR-146b-3p
- hsa-miR-885-3p
- hsa-miR-522-3p
- hsa-miR-224-3p
- hsa-miR-518c-3p
- hsa-miR-545-3p
- hsa-miR-1284
- hsa-miR-518a-3p
- hsa-miR-148a-3p
- hsa-miR-665
- hsa-miR-767-3p
- hsa-miR-372-3p
- hsa-miR-3065-3p
- hsa-miR-520a-3p
- hsa-miR-218-2-3p
- hsa-miR-200a-3p
- hsa-miR-504-5p
- hsa-miR-3118
- hsa-miR-4328
- hsa-miR-4298
- hsa-miR-559
- hsa-miR-93-3p
- hsa-miR-519d-3p
- hsa-miR-2115-3p
- hsa-miR-548d-3p
- hsa-miR-383-5p
- hsa-miR-20b-3p
- hsa-miR-302d-3p
- hsa-miR-335-3p
- hsa-miR-646
- hsa-miR-645
- hsa-miR-542-3p
- hsa-miR-204-5p
- hsa-miR-548a-5p
- hsa-miR-141-3p
- hsa-miR-338-3p
- hsa-miR-3171
- hsa-miR-577
- hsa-miR-29a-3p
- hsa-miR-548b-3p
- hsa-miR-373-3p
- hsa-miR-656-3p
